tyrosine-tRNA ligase activity
Xenopus tropicalis, Gene Ontology annotations

Catalysis of the reaction: L-tyrosine + ATP + tRNA(Tyr) = L-tyrosyl-tRNA(Tyr) + AMP + diphosphate + 2 H+.

Identifier: GO:0004831
Synonyms: tyrosyl-tRNA synthetase activity
Parent terms: is a aminoacyl-tRNA ligase activity
Aspect: molecular function
Evidence codes: IBA biological aspect of ancestor; IEA electronic annotation

Genes annotated directly (2):
- yars2 (tyrosyl-tRNA synthetase 2): enables, IEA; IBA
- yars1 (tyrosyl-tRNA synthetase 1): enables, IEA; IBA
